# Reduced muscle collagen VI

Organism: Homo sapiens
Source: Human Phenotype Ontology gene annotations

A decreased amount of collagen VI in muscle tissue. Collagen VI is a primarily associated with the extracellular matrix of skeletal muscle.

Genes with this phenotype in their diseases (4):
- COL12A1 (collagen type XII alpha 1 chain): Bethlem muscular dystrophy (ORPHA:610, very frequent)
- COL6A1 (collagen type VI alpha 1 chain): Ullrich congenital muscular dystrophy 1A (OMIM:254090, 6/11); Bethlem muscular dystrophy (ORPHA:610, very frequent)
- COL6A2 (collagen type VI alpha 2 chain): Ullrich congenital muscular dystrophy 1B (OMIM:620727, 1/1); Bethlem muscular dystrophy (ORPHA:610, very frequent)
- COL6A3 (collagen type VI alpha 3 chain): Bethlem muscular dystrophy (ORPHA:610, very frequent)

Identifier: HP:0030095
Synonyms: Reduced collagen 6 in muscle; Reduced collagen VI immunolabeling in muscle biopsy
Parent terms: is a Abnormal muscle fiber protein expression
